Organism: Homo sapiens
Source: Harmonizome dataset DisGeNET Gene-Disease Associations
Set type: disease
Association: gene-disease associations curated from genetic association studies
Measurement: genetic association by data aggregation from genome-wide association and other genetic association studies

Genes (10):
- DUOX2 (dual oxidase 2)
- DUOXA2 (dual oxidase maturation factor 2)
- HOXB3 (homeobox B3)
- IYD (iodotyrosine deiodinase)
- SLC26A4 (solute carrier family 26 member 4)
- SLC26A7 (solute carrier family 26 member 7)
- SLC5A5 (solute carrier family 5 member 5)
- TG (thyroglobulin)
- TPO (thyroid peroxidase)
- TSHR (thyroid stimulating hormone receptor)

Gene set: Familial Dyshormonogenetic Goiter
Link: https://www.disgenet.org/browser/0/1/0/C0342191
